Organism: Homo sapiens
Source: Harmonizome dataset HuGE Navigator Gene-Phenotype Associations
Set type: phenotype
Association: gene-phenotype associations by automated GWAS curation
Measurement: genetic association by text-mining

Genes (7):
HLA-DRB1, IL10, NFKB2, RXRB, SCGB1A1, TGFB1, TNF

Gene set: Systemic Vasculitis
